RASSF1 (Homo sapiens): relations recorded in MSigDB transcription factor motif sets

RASSF1 has its expression controlled by ESRRA; ETS2; NRF1; REPIN1; SP1; TFCP2.